# fungal-type cell wall polysaccharide biosynthetic process

Organism: Nakaseomyces glabratus CBS 138
Source: Gene Ontology annotations
Aspect: biological process
Evidence codes: IMP mutant phenotype

The chemical reactions and pathways resulting in the formation of the polysaccharides which make up the fungal-type cell wall.

Genes annotated directly (1):
- MNN10 (alpha-1,6-mannosyltransferase): acts upstream of or within, IMP PMID:40233931

Further genes annotated to more specific terms (5):
- GAS2 (1,3-beta-glucanosyltransferase)
- SKT5 (Skt5p)
- KRE5 (Kre5p)
- FKS1 (1,3-beta-D-glucan synthase)
- GAS5 (1,3-beta-glucanosyltransferase)

Identifier: GO:0051278
Parent terms: is a cell wall polysaccharide biosynthetic process; is a fungal-type cell wall polysaccharide metabolic process; part of fungal-type cell wall biogenesis
Child terms with annotated genes: fungal-type cell wall beta-glucan biosynthetic process (5)
